Organism: Drosophila melanogaster
Source: FlyEnrichr library GO Biological Process 2018
Set type: genes annotated to a Gene Ontology biological process

Genes (45):
ac, ase, barr, byn, cad, crb, crn, ct, cv-c, Dad, dpp, ecd, EcR, Egfr, fand, fkh, kkv, Kr, l(1)sc, N, odd, pbl, pim, pnt, put,
Pvf1, Pvr, raw, rho, Rho1, rib, S, shn, sna, SPARC, spi, svp, thr, tor, trh, twi, vkg, wal, wg, zip

Gene set: Malpighian tubule morphogenesis (GO:0007443)
